GO term: Rho protein signal transduction
Species: Candida dubliniensis CD36
Database: Gene Ontology annotations
Description: An intracellular signaling cassette in which a small monomeric GTPase of the Rho subfamily relays a signal.
Identifier: GO:0007266
Synonyms: Rho mediated signal transduction
Parent terms: is a small GTPase-mediated signal transduction
Aspect: biological process
Evidence codes: IEA electronic annotation

Genes annotated directly (3):
- CD36_01680 (uncharacterized protein): acts upstream of or within, IEA
- CD36_13000 (uncharacterized protein): acts upstream of or within, IEA
- CD36_61600 (uncharacterized protein): acts upstream of or within, IEA
